Organism: Homo sapiens
Source: Enrichr library PFOCR Pathways 2023
Set type: genes read from a pathway figure of a published paper
Resource: https://pfocr.wikipathways.org/

Genes (9):
ALDH1L1 ALDH1L2 AMT DHFR MTHFD1 MTHFD1L MTHFD2 SHMT1 SHMT2

Gene set: PMC6036444 F1
Study: PMC6036444
